Organism: Rattus norvegicus
Source: PathWhiz, Enrichment Map gene sets
Note: members projected from human orthologs

Genes (7):
Gnb1 Nfkb1 Prkcb Itpr1 Gnaq Hrh1 Plcb1

Pathway: Chlorphenoxamine H1-Antihistamine Action
Identifier: PW059836
